# telomere maintenance in response to DNA damage (GO:0043247)

Organism: Homo sapiens
Source: miEAA, GO Annotations indirect mature

microRNAs (111):
hsa-miR-5583-3p hsa-miR-30c-1-3p hsa-miR-30c-2-3p hsa-miR-7977 hsa-miR-15a-5p hsa-miR-30a-5p hsa-miR-4524a-3p hsa-miR-4429 hsa-miR-342-5p hsa-miR-490-3p hsa-miR-4728-5p hsa-miR-4524a-5p hsa-miR-3689a-3p hsa-miR-320d hsa-miR-221-3p hsa-miR-6871-5p hsa-miR-222-5p hsa-miR-6742-5p hsa-miR-124-3p hsa-miR-4514 hsa-miR-3929 hsa-miR-16-5p hsa-miR-222-3p hsa-miR-129-5p hsa-miR-183-5p
hsa-miR-187-3p hsa-miR-4737 hsa-miR-320b hsa-miR-30b-5p hsa-miR-503-5p hsa-miR-6788-5p hsa-miR-646 hsa-miR-424-5p hsa-miR-155-5p hsa-miR-485-5p hsa-miR-103a-3p hsa-miR-320a-3p hsa-miR-586 hsa-miR-93-5p hsa-miR-149-3p hsa-miR-608 hsa-miR-95-5p hsa-miR-494-3p hsa-miR-890 hsa-miR-6779-5p hsa-miR-6737-5p hsa-miR-497-5p hsa-miR-4790-3p hsa-miR-4651 hsa-miR-5196-5p
hsa-miR-6131 hsa-miR-187-5p hsa-miR-4747-5p hsa-miR-4269 hsa-miR-30b-3p hsa-miR-887-5p hsa-miR-6838-5p hsa-miR-7106-5p hsa-miR-4284 hsa-miR-6785-5p hsa-miR-6715b-5p hsa-miR-4692 hsa-miR-6780a-5p hsa-miR-3689b-3p hsa-miR-6758-3p hsa-miR-548v hsa-miR-4666a-5p hsa-miR-15b-5p hsa-miR-92a-2-5p hsa-miR-4773 hsa-miR-6812-5p hsa-miR-5580-3p hsa-miR-133a-5p hsa-miR-138-5p hsa-miR-802
hsa-miR-4742-5p hsa-miR-4490 hsa-miR-6799-5p hsa-miR-4524b-5p hsa-miR-615-3p hsa-miR-7851-3p hsa-miR-5089-3p hsa-miR-223-3p hsa-miR-4697-3p hsa-miR-30c-5p hsa-miR-1229-3p hsa-miR-3689c hsa-miR-6883-5p hsa-miR-30e-5p hsa-miR-665 hsa-miR-4664-5p hsa-miR-6507-5p hsa-miR-9-3p hsa-miR-1273h-5p hsa-miR-421 hsa-miR-450a-5p hsa-miR-320c hsa-miR-3925-5p hsa-miR-4478 hsa-miR-7-1-3p
hsa-miR-6747-5p hsa-miR-24-3p hsa-miR-186-5p hsa-miR-30d-5p hsa-miR-935 hsa-miR-545-5p hsa-miR-195-5p hsa-miR-6884-5p hsa-miR-5700 hsa-miR-6819-5p hsa-miR-7-2-3p
